Disease: Periventricular Nodular Heterotopia 4
Species: Homo sapiens
Database: Rat Genome Database disease ontology annotations
Identifier: DOID:9005082
Synonyms: Periventricular heterotopia, Ehlers-Danlos variant; PVNH4
Parent terms: is a periventricular nodular heterotopia; is a X-linked monogenic disease
Evidence codes: EXP inferred from experiment; IAGP association of genotype and phenotype

Genes annotated directly (1):
- FLNA (filamin A): EXP from CTD PMID:15668422; IAGP from ClinVar PMID:10982489; IAGP from ClinVar PMID:12612583; 13 more
